Organism: Homo sapiens
Source: miEAA, miRPathDB Reactome mature

microRNAs (1):
- hsa-miR-6778-5p

microRNA set: Aryl hydrocarbon receptor signalling
